Acyl-CoA dehydrogenase 9 deficiency
Homo sapiens, Orphanet rare diseases and associated genes

A rare disorder characterized by neurological dysfunction, hepatic failure and cardiomyopathy due to a deficiency of complex I of the respiratory chain.

Identifier: ORPHA:99901
Parent terms: is a Fatty acid oxidation and ketogenesis disorder with hypertrophic cardiomyopathy; is a Fatty acid oxidation and ketogenesis disorder with dilated cardiomyopathy; is a Exercise intolerance with lactic acidosis; is a Neurometabolic disease

Associated genes (1):
- ACAD9 (acyl-CoA dehydrogenase family member 9): disease-causing germline mutation(s), PMID:17564966
